Organism: Drosophila melanogaster
Source: FlyEnrichr library GO Biological Process 2018
Set type: genes annotated to a Gene Ontology biological process

Genes (25):
Actbeta, babo, botv, cbt, CG14891, CG15056, cv-d, dally, daw, dpp, Fs, gbb, hth, lab, lili, magu, mav, myo, Ote, Pngl, scw, sog, srw, tld, ttv

Gene set: positive regulation of transmembrane receptor protein serine/threonine kinase signaling pathway (GO:0090100)
